Organism: Caenorhabditis elegans
Source: Alliance of Genome Resources disease annotations
Evidence codes: IEA electronic annotation

Associated genes (1):
- gcy-28 (Receptor-type guanylate cyclase gcy-28): implicated via orthology, IEA based on NPR2 (Hsa)

Disease: Miura type epiphyseal chondrodysplasia
A bone developmental disease characterized by tall stature, scoliosis and macrodactyly of the great toes that has material basis in heterozygous mutation in the NPR2 gene on chromosome 9p13.
Identifier: DOID:0070316
Synonyms: ECDM; Miura type of epiphyseal chondrodysplasia; tall stature-scoliosis-macrodactyly of the great toes syndrome; tall stature-scoliosis-macrodactyly of the halluces syndrome
Parent terms: is a autosomal dominant disease; is a bone development disease; is a osteochondrodysplasia
